Organism: Sus scrofa
Source: Gene Ontology annotations
Aspect: biological process
Evidence codes: IEA electronic annotation

Genes annotated directly: involved in, IEA (5):
APLNR EFEMP2 ROBO2 EDNRA EGR2

Further genes annotated to more specific terms (14):
CHRD, DLL4, ENG, FOXH1, HES1, HEY2, JAG1, MYLK, NGFR, NKX3-1, PDGFRB, PROX1, SOX4, TFAP2B

GO term: aorta development
The progression of the aorta over time, from its initial formation to the mature structure. An aorta is an artery that carries blood from the heart to other parts of the body.
Identifier: GO:0035904
Parent terms: is a artery development
Child terms with annotated genes: ascending aorta development (3); descending aorta development (1); dorsal aorta development (5); aorta morphogenesis (12)
